HPAFII PANCREAS
Homo sapiens, Enrichr library Cancer Cell Line Encyclopedia

Set type: genes highly expressed in a cancer cell line relative to other lines
Resource: https://portals.broadinstitute.org/ccle/home

Genes (129):
ABCB11 ADAM28 AGFG2 ALOX5 ALPG ANXA10 AOC1 APOBEC1 ARL14 ATP10B B3GALT5 B3GALT5-AS1 BAIAP3 BCL2L15 CDH17 CDHR2 CDHR5 CEACAM1 CEACAM5 CHST4 CIDEC CLTRN CNGA1 CYP24A1 CYP2B6
CYP3A5 CYP8B1 CYSRT1 DHRS9 DNTTIP1 EDAR EPB41L1 EPS8L3 ERN2 ERO1A ESAM FER1L4 FGD5 FOXD2 FOXL1 FUT2 GAN GCNT3 GRPR HEPH HHLA2 HNF1A HNF4A IFNE IGFBP1
IL1RAPL1 IL20RA IL22RA1 IL37 KIAA0040 KLK10 KLK6 KLK8 KRT20 KRTAP4-1 LGALS4 LINC00173 LINC01465 LMTK3 LOC100132234 LOC100133311 LOC100505658 LOC100505746 LOC100505875 LOC100507675 LOC151171 LOC283392 LRRC31 LYZ MAGIX
MAOB MEFV METTL27 MIA2 MMP7 MUC17 MUC20 MUC4 MYO1A MYO7B NCKAP5 NEURL3 NR5A2 NTSR1 OTUB2 OVOL1 PABIR2 PLA2G10 PPP1R14D PRSS22 RARG RBP4 RDH12 RIPK3 RNASE1
SEMA4G SERPINA4 SERPINA5 SFTA2 SGK2 SH2D1B SLC15A1 SLC16A5 SLC22A24 SLC22A3 SLC44A4 SLC5A3 SPACA4 SSTR3 SULT2B1 TCP11L2 TJP3 TM4SF4 TM4SF5 TMED6 TRIM15 TRIM31 VIL1 VILL VNN1
VSIG1 WFDC10B ZFP57 ZMYND15
